# muramyl dipeptide binding

Organism: Mus musculus
Source: Gene Ontology annotations
Aspect: molecular function
Evidence codes: IDA direct assay; IMP mutant phenotype; ISO sequence orthology; ISS sequence or structural similarity

Interacting selectively and non-covalently, in a non-covalent manner, with muramyl dipeptide; muramyl dipeptide is derived from peptidoglycan.

Genes annotated directly (1):
- Nod2 (nucleotide-binding oligomerization domain containing 2): enables, IDA (occurs in epithelial cell) PMID:18167348; IMP PMID:25429073; ISS; ISO

Identifier: GO:0032500
Parent terms: is a monocarboxylic acid binding; is a carbohydrate derivative binding
